Relations of Homo sapiens SLC7A9 in curated interaction databases, through Pathway Commons

SLC7A9 interacts with AGO2 (IntAct) [PMID 17932509]; CREB3 (IntAct/BioGRID) [PMID 25910212]; CUL1 (BioGRID) [PMID 21145461]; HNF4A (BIND) [PMID 14988562]; HSPB1 (IntAct/BioGRID) [PMID 25277244]; ONECUT1 (BIND) [PMID 14988562]; SLC3A1 (IntAct) [PMID 32494597]; TGM2 (BioGRID) [PMID 21988832].
SLC7A9 is in a complex with SLC3A1 (IntAct) [PMID 14681455, 32494597, 32817565].